Organism: Homo sapiens
Source: DisGeNET, all sources
Class: Disease or Syndrome

Score 0.1 to 0.3 (9):
ARR3 CASR CD19 CXADR PRKAR1A SPG7 NR1I3 TRIM13 CXADRP1

Score below 0.1, mostly text-mined (20):
IL6 TWIST1 ERBB2 IFNG CD28 CRP IL1A IL1B IL2 TNFRSF9 IL17A MT1E CCL2 CARTPT CST8 CD226 KLRK1 MIR146A MIR34A KLRC4-KLRK1

Disease: Cytokine Release Syndrome
UMLS: C0948245
